PMC8024566 F1
Homo sapiens, Enrichr library PFOCR Pathways 2023

Study: PMC8024566
Set type: genes read from a pathway figure of a published paper
Resource: https://pfocr.wikipathways.org/

Genes (15):
BCR, CCL19, CCL19-PS1, CCL21, CCL21A, CCL21B, CCL21D, CCR7, CXCL13, CXCR5, GM10591, GM12407, GM13304, GM21104, GM2564
